Kinase: TAOK2 (TAO kinase 2)
Species: Homo sapiens
Database: KEA3, STRING.bind library
Content: physical partners from STRING

Interacting proteins (7):
NRP1, MAP2K3, TAOK1, TAOK3, MEGF10, MAP3K7, SEMA3A
